delayed vaginal opening
Mus musculus, Mouse Genome Informatics, Mammalian Phenotype annotations of single-gene genotypes

the opening of the genital canal in a female occurs at a later than expected age

Identifier: MP:0002636
Synonyms: delayed vaginal opening time; late onset of vaginal opening
Parent terms: is a delayed sexual maturation; is a abnormal timing of vaginal opening

Genes whose perturbation gives this phenotype (27):
- Arb2a (ARB2 cotranscriptional regulator A): Arb2a<Tg(Tyr)TpNpin>/Arb2a<Tg(Tyr)TpNpin> PMID:29311329
- Bmi1 (Bmi1 proto-oncogene, polycomb ring finger): Bmi1<tm1Brn>/Bmi1<tm1Brn> PMID:30906217
- Chd7 (chromodomain helicase DNA binding protein 7): Chd7<Gt(S20-7E1)Sor>/Chd7<+> PMID:21596839
- Col1a1 (collagen, type I, alpha 1): Col1a1<tm1(tetO-Lin28a)Gqda>/Col1a1<+> PMID:20512147
- Dbf (doublefoot): Dbf/Dbf<+> PMID:9062079
- Egfr (epidermal growth factor receptor): Egfr<wa2>/Egfr<Wa5> PMID:15366372
- Gh (growth hormone): Gh<Sma1>/Gh<Sma1> PMID:14726450
- Ghr (growth hormone receptor): Ghr<tm1Jjk>/Ghr<tm1Jjk> PMID:10342852
- Gnrh1 (gonadotropin releasing hormone 1): Gnrh1<tm1.1Hjn>/Gnrh1<tm1.1Hjn> PMID:21368045
- Gnrhr (gonadotropin releasing hormone receptor): Gnrhr<hh>/Gnrhr<hh> PMID:15625238; Gnrhr<Gt(181A6)Cmhd>/Gnrhr<Gt(181A6)Cmhd> PMID:20068010
- Hsd17b1 (hydroxysteroid (17-beta) dehydrogenase 1): Hsd17b1<tm1(KOMP)Vlcg>/Hsd17b1<tm1(KOMP)Vlcg> PMID:26018678
- Kiss1 (KiSS-1 metastasis-suppressor): Kiss1<tm1Rla>/Kiss1<tm1Rla> PMID:17595229
- Kiss1r (KISS1 receptor): Kiss1r<tm1Coll>/Kiss1r<tm1Coll> PMID:14573733; Kiss1r<tm1Rla>/Kiss1r<tm1Rla> PMID:17595229
- Lhcgr (luteinizing hormone/choriogonadotropin receptor): Lhcgr<tm1Hht>/Lhcgr<tm1Hht> PMID:11145748
- Magel2 (MAGE family member L2): Magel2<tm1Stw>/Magel2<+> PMID:19172181
- Mirc33: Mirc33<em1Smoc>/Mirc33<em1Smoc> PMID:34135859
- Ncoa3 (nuclear receptor coactivator 3): Ncoa3<tm1Jxu>/Ncoa3<tm1Jxu> PMID:10823921
- Nhlh2 (nescient helix loop helix 2): Nhlh2<tm1Irk>/Nhlh2<tm1Irk> PMID:15465527
- Npr2 (natriuretic peptide receptor 2): Npr2<pwe>/Npr2<pwe> PMID:23065701
- Nr2c2 (nuclear receptor subfamily 2, group C, member 2): Nr2c2<tm1Chc>/Nr2c2<tm1Chc> PMID:18174360
- Nr2f2 (nuclear receptor subfamily 2, group F, member 2): Nr2f2<tm1Tsa>/Nr2f2<+> PMID:15890675
- Nsmf (NMDA receptor synaptonuclear signaling and neuronal migration factor): Nsmf<tm1a(KOMP)Wtsi>/Nsmf<tm1a(KOMP)Wtsi> PMID:25731822
- Olfm1 (olfactomedin 1): Olfm1<tm1.1Lex>/Olfm1<tm1.1Lex> PMID:26107991
- Snord116 (small nucleolar RNA, C/D box 116 cluster): Snord116<tm1.1Uta>/Snord116<+>
- Sp4 (trans-acting transcription factor 4): Sp4<tm1Sus>/Sp4<tm1Sus> PMID:11532028
- Tac2 (tachykinin 2): Tac2<tm1Tigm>/Tac2<tm1Tigm> PMID:25574869
- Vgf (VGF nerve growth factor inducible): Vgf<tm1Srjs>/Vgf<tm1Srjs> PMID:10433265
